Disease: Pancreatic Intraductal Papillary Mucinous Neoplasm, Gastric-Type
Species: Homo sapiens
Database: DisGeNET, all sources
UMLS: C2987191
Class: Neoplastic Process

Score below 0.1, mostly text-mined (10):
- MUC5AC (mucin 5AC, oligomeric mucus/gel-forming)
- CDH1 (cadherin 1)
- ERBB2 (erb-b2 receptor tyrosine kinase 2)
- FAP (fibroblast activation protein alpha)
- KRAS (KRas proto-oncogene, GTPase)
- MME (membrane metalloendopeptidase)
- MSI1 (musashi RNA binding protein 1)
- MUC2 (mucin 2, oligomeric mucus/gel-forming)
- MUC6 (mucin 6, oligomeric mucus/gel-forming (gene/pseudogene))
- TP53 (tumor protein p53)
